Organism: Gallus gallus
Source: Gene Ontology annotations
Aspect: molecular function
Evidence codes: IBA biological aspect of ancestor; IEA electronic annotation

Genes annotated directly (3):
- A0A8V0YVX2: enables, IEA; IBA
- MAL (mal, T cell differentiation protein): enables, IBA; IEA
- MBP (myelin basic protein): enables, IEA

Genes annotated directly: enables, IBA (4):
CMTM8 MAL2 MARVELD3L PLP1

GO term: structural constituent of myelin sheath
The action of a molecule that contributes to the structural integrity of the myelin sheath of a nerve.
Identifier: GO:0019911
Parent terms: is a structural molecule activity
